KRT76 (Homo sapiens): relations recorded in MSigDB transcription factor motif sets

KRT76 has its expression controlled by NF1; PITX2; POU3F2.